# GATA1 MELCELLLINE MM9

Organism: Mus musculus (genes given as human orthologs)
Source: ChEA3, ENCODE ChIP-seq library
Content: genes bound by the factor in one ENCODE ChIP-seq experiment

Putative targets (2552):
AAAS AACS AAGAB AAMDC AAR2 AASDHPPT ABCA7 ABCB4 ABCB8 ABCC5 ABCD3 ABCF2 ABCF3 ABHD4 ABHD8 ABI1 ABI3 ABT1 ACAT2 ACBD5 ACBD6 ACCS ACKR1 ACO2 ACOT8
ACOT9 ACOX3 ACP2 ACP5 ACSL4 ACSL5 ACSS1 ACTB ACTR10 ACTR1A ACTR2 ACTR8 ACYP1 ADAM17 ADAMTS6 ADAP2 ADAT2 ADAT3 ADCY6 ADD1 ADD3 ADGRE4P ADGRG7 ADK ADPGK
ADPRM AFF3 AFG3L2 AGA AGFG1 AGGF1 AGPAT1 AGPS AGTRAP AHCTF1 AHCY AHSA1 AIMP2 AKAP10 AKAP13 AKAP7 AKAP8 AKAP8L AKNAD1 AKR1A1 ALAS2 ALDH1B1 ALDH3A1 ALDH3A2 ALDH3B1
ALDH4A1 ALDH9A1 ALG12 ALG2 ALG8 ALKBH8 ALPK1 AMDHD2 AMMECR1L ANAPC11 ANAPC13 ANAPC15 ANGPT1 ANKLE2 ANKRD27 ANKRD39 ANKRD40 ANKRD44 ANKRD46 ANKRD54 ANKS3 ANP32E ANTKMT AP1G1 AP2B1
AP2M1 AP2S1 AP3M1 AP4E1 AP4M1 AP5S1 APBB3 APEX1 APEX2 API5 APLF APMAP APOBEC1 APOO APOOL APPL2 APTX AQP1 AQP8 ARAP3 ARFGAP2 ARFIP2 ARHGAP1 ARHGAP11A ARHGAP22
ARHGAP25 ARHGAP26 ARHGAP30 ARHGDIB ARHGDIG ARHGEF33 ARHGEF9 ARID3A ARID4A ARID5A ARL13B ARL15 ARL16 ARL4D ARL6IP1 ARMC6 ARMC8 ARMCX2 ARMCX5 ARNT ARPC3 ARPC4 ARPC5L ARRDC3 ARSB
ARSG ARSK ART4 ARV1 ASCC1 ASF1A ASF1B ASH2L ASIC4 ASPSCR1 ATAD2 ATAD5 ATAT1 ATF3 ATF4 ATF6 ATF7 ATG4A ATG4C ATL2 ATOX1 ATP10D ATP11C ATP1B2 ATP23
ATP2B4 ATP2C1 ATP5IF1 ATP5MC1 ATP5MC2 ATP5MC3 ATP5PO ATP6V0A1 ATP6V1C1 ATP6V1F ATP8A1 ATPAF2 ATPSCKMT ATR ATRNL1 AURKA AVIL AVPI1 AZI2 B3GALNT2 B4GALT3 B9D2 BAAT BABAM1 BAG3
BAG5 BAG6 BANP BAP1 BAZ1A BBIP1 BBS1 BBS9 BBX BCAS3 BCCIP BCKDHA BCL2L15 BCS1L BECN1 BET1 BFAR BHLHE40 BLCAP BLOC1S4 BLOC1S5 BLOC1S6 BLZF1 BNIP3L BOD1
BOD1L1 BRCA1 BRF1 BRIX1 BRMS1 BRPF1 BTBD16 BTBD8 BTD BTK BTNL10P BUB3 BUD31 C12orf57 C1QBP C1QTNF1 C1S C2CD2L C2CD3 C3AR1 CAB39 CAB39L CACUL1 CACYBP CAD
CALCOCO1 CALHM2 CALHM5 CALM1 CAMKK1 CAMSAP2 CAP2 CAPG CAPN2 CARD6 CARHSP1 CARM1 CARS1 CARS2 CASC3 CASKIN2 CASP8 CASP8AP2 CBFA2T3 CBLL1 CBX2 CBX8 CCDC117 CCDC12 CCDC126
CCDC141 CCDC142 CCDC146 CCDC15 CCDC159 CCDC174 CCDC18 CCDC22 CCDC32 CCDC34 CCDC57 CCDC61 CCDC71 CCDC86 CCDC88A CCDC88B CCNG1 CCNK CCNT1 CCNY CCPG1 CCR1 CCR3 CCR7 CCRL2
CCT3 CCT4 CCT5 CCZ1 CD180 CD226 CD274 CD276 CD46 CD47 CD53 CD81 CD86 CDADC1 CDC123 CDC25A CDC26 CDC27 CDC40 CDC45 CDC50A CDCA4 CDCA5 CDIPT CDK10
CDK20 CDK2AP2 CDK5 CDK5RAP2 CDKAL1 CDKL5 CDKN2C CDV3 CEACAM18 CEL CELA1 CELA3B CENPE CENPI CENPL CENPO CEP41 CEP55 CEP57 CEP95 CEPT1 CERK CETN2 CFAP20 CFAP210
CFDP1 CFL1 CFLAR CGAS CHAC2 CHAF1B CHCHD1 CHCHD2 CHCHD3 CHCHD5 CHD1 CHD1L CHD2 CHD6 CHFR CHID1 CHKB CHM CHMP6 CHMP7 CHORDC1 CHTF18 CHTOP CIAO1 CILK1
CISD3 CIT CITED2 CKAP2 CKS1B CKS2 CLCA1 CLCC1 CLCN6 CLDN25 CLEC10A CLEC12A CLEC2D CLEC4D CLK4 CLN8 CLNS1A CLPTM1L CLSPN CLSTN3 CMC1 CMTM6 CNBD2 CNOT10 CNOT3
CNOT6 CNOT8 CNOT9 CNPY3 CNR2 CNST CNTROB COA4 COA8 COG3 COLEC11 COMMD1 COMMD4 COMMD6 COMMD8 COMMD9 COMTD1 COPA COPE COPS2 COPS3 COPS4 COPS7B COPS8 COPS9
COPZ1 COQ10B COQ2 COQ6 COQ8A COX11 COX14 COX16 COX7A1 COX7A2 COX7C COXFA4 CPA1 CPA3 CPAP CPNE7 CPOX CPQ CPSF1 CPT2 CR1L CRCP CREG1 CRELD2 CRIPT
CRISP1 CROT CRY2 CRYZL1 CS CSF2RB CSF2RBP1 CSRP1 CTC1 CTCF CTDSP2 CTDSPL2 CTNNA1 CTNND1 CTNS CTPS1 CTSB CTSD CTSE CTSL CTSS CUEDC2 CUL4B CUL5 CUTA
CUX1 CWC15 CWC25 CWC27 CWF19L2 CXCL10 CXXC1 CYB561D2 CYB5B CYB5D2 CYB5R4 CYBA CYP17A1 CYP51A1 CYSLTR1 CYTH2 DAAM1 DAD1 DALRD3 DARS2 DBI DBR1 DBT DCAF12 DCAF13
DCAF15 DCAF8 DCP1A DCP1B DCPS DCTN2 DCTN5 DCTN6 DCTPP1 DDHD1 DDIT3 DDX1 DDX19A DDX20 DDX23 DDX24 DDX28 DDX39A DDX3Y DDX41 DDX49 DDX52 DDX54 DDX56 DEDD
DEGS1 DENND3 DENND4B DENND6B DEPDC1 DEPTOR DERL2 DFFA DGKE DGKZ DGUOK DHODH DHRS1 DHRS3 DHRS7B DHTKD1 DHX16 DHX30 DHX35 DHX37 DHX8 DKC1 DLD DLGAP5 DMAC2
DMTF1 DNAAF4 DNAAF5 DNAI7 DNAJB1 DNAJB12 DNAJB2 DNAJB6 DNAJC11 DNAJC18 DNAJC19 DNAJC21 DNAJC24 DNAJC3 DNAJC30 DNASE2B DNLZ DNM2 DNTTIP2 DOCK2 DOCK6 DOHH DOK2 DOLPP1 DPAGT1
DPH1 DPH3 DPH5 DPP8 DPP9 DPYSL2 DRAM2 DRC10 DRC2 DRC3 DRC9 DRG2 DROSHA DTWD2 DTYMK DUS1L DUS2 DUSP18 DUSP19 DUSP23 DUSP6 DXO DYNLT2B DZANK1 E2F2
E2F4 EAF2 EAPP ECD ECHDC1 ECSIT EDEM3 EEF1A1 EEF1G EFL1 EHD3 EIF1AX EIF2B4 EIF2B5 EIF3A EIF3C EIF3E EIF3F EIF3L EIF4A3 EIF4B EIF4ENIF1 EIF5A ELL2 ELOA
ELOVL5 ELP2 ELP3 ELP6 EMC10 EMC2 EMC3 EMC4 EMC7 EMG1 EML6 ENDOD1 ENKD1 ENKUR ENOPH1 ENPP5 ENTPD6 ENTPD7 ENY2 EPG5 EPM2AIP1 EPOR EPRS1 ERCC6L2 ERGIC2
ERGIC3 ERMAP ERP44 ERV3-1 ESCO2 ESPNL ESYT2 ETFB ETFBKMT ETFDH EWSR1 EXOC1 EXOC2 EXOG EXOSC2 EXOSC9 FAAH FAF2 FAHD1 FAM117A FAM124B FAM156A FAM161B FAM185A FAM219A
FAM222B FAM229B FAM3A FAM76A FANCC FANCD2 FANCE FANCF FANCM FARS2 FARSA FARSB FBRSL1 FBXL12 FBXL15 FBXL18 FBXL20 FBXO21 FBXO28 FBXO36 FBXO46 FBXO47 FBXO48 FBXO8 FBXW11
FCER1A FCF1 FCGR2B FCHO2 FCRL1 FDXACB1 FDXR FECH FERMT3 FGD2 FGD3 FGFBP3 FIGNL1 FKBP14 FKBP1A FKBPL FLCN FLI1 FMO5 FNBP4 FNIP1 FOS FOXH1 FOXO1 FOXRED1
FPGS FRA10AC1 FRMD5 FRRS1 FTH1 FTSJ1 FTSJ3 FUBP3 FUNDC1 FUNDC2 FXN FYB1 G2E3 GAA GAB3 GABARAP GABARAPL1 GABPB2 GADD45A GADD45B GADD45G GALK2 GALNT10 GAMT GAPDH
GAR1 GARIN5A GAS2L3 GATA1 GATAD2A GBA1 GBE1 GBF1 GCC1 GCFC2 GCLM GDAP2 GDF9 GDI2 GDPD1 GEMIN2 GEMIN6 GET1 GFI1B GFOD2 GFUS GGACT GGTA1P GHITM GID4
GID8 GIN1 GINS1 GIP GK5 GLMN GLO1 GLOD4 GLOD5 GLRX3 GLS GLT8D1 GLUL GMFB GMPPA GMPPB GMPS GNA12 GNA13 GNB2 GNB3 GNG10 GNG2 GNGT2 GOLGA7B
GOLIM4 GOLPH3L GORAB GORASP2 GP5 GPATCH2 GPATCH2L GPBAR1 GPKOW GPN3 GPR108 GPR157 GPR174 GPRASP1 GPS2 GPX4 GPX5 GRAMD2A GRAP2 GRIN2D GRIPAP1 GRK4 GRM6 GSDMA GSK3B
GSPT1 GSS GSTA3 GSTCD GSTK1 GSTM4 GSTM5 GTF2A1 GTF2B GTF2F2 GTF2H2 GTF2H4 GTF2H5 GTF3A GTF3C2 GTF3C3 GTF3C5 GTPBP4 GTPBP8 GTSE1 GUCA2A GYPA GYPC H2AC12 H2AC13
H2AC15 H2AC25 H2AC8 H2BC12 H2BC14 H2BC15 H2BC27P H2BC6 H2BC8 H2BC9 H3C1 H3C3 H3C4 H3C6 H4C1 H4C16 H4C3 H4C6 H4C8 HACD3 HAGH HARS1 HARS2 HAUS3 HAUS6
HAUS7 HAVCR2 HBP1 HCFC1R1 HDAC10 HDGF HDHD2 HDLBP HELQ HEMGN HERPUD1 HES1 HEXA HEXIM1 HEXIM2 HGS HIF1A HIF1AN HIGD2A HILPDA HINT3 HIRIP3 HJURP HK2 HLF
HMBOX1 HMG20A HMMR HNRNPA1 HNRNPA2B1 HNRNPAB HNRNPF HNRNPH1 HNRNPH2 HNRNPL HNRNPLL HNRNPUL2 HOXC10 HPRT1 HPS5 HSCB HSD17B11 HSD17B7 HSP90AA1 HSPA2 HSPA5 HSPA9 HSPB9 HSPBP1 HUWE1
HYCC1 HYCC2 HYPK IARS2 IBA57 ICAM2 ICE2 ID3 IER5 IFNAR2 IFNGR1 IFRD1 IFRD2 IFT122 IFT140 IFT172 IFT20 IFT22 IFT46 IGBP1 IGHMBP2 IK IKBKG IKZF1 IL13
IL22RA1 IL27RA IL3 IL31RA IL4 IL5 IL5RA IL6 IL9R IMMP1L IMP4 IMPDH2 INAFM1 INCENP INF2 ING4 INKA2 INO80B INPP5D INSIG1 INTS1 INTS12 INTS14 INTS2 INTS4
INTS7 INTS9 INVS IPO13 IPO4 IPPK IQCH IQGAP1 IRAG2 IRAK4 IRF1 IRF7 IRF9 IRGQ ISCA2 ISCU ISG20 ISYNA1 ITGA2B ITGAE ITGAX ITGB7 ITM2A ITPA IZUMO1
JMJD8 JOSD1 JPT1 JTB KANK3 KANSL3 KASH5 KAT14 KAT5 KATNA1 KATNAL1 KATNAL2 KAZALD1 KBTBD3 KBTBD4 KBTBD7 KBTBD8 KCNJ10 KCNQ1OT1 KCTD18 KCTD5 KCTD7 KCTD9 KDELR2 KDM1B
KDM4D KDM5D KDM8 KDSR KEAP1 KEL KGD4 KHK KIDINS220 KIF11 KIF15 KIF2C KIF3B KIF9 KIZ KLF1 KLF10 KLF5 KLHDC3 KLHL18 KLHL20 KLHL24 KLHL28 KLHL6 KPNA6
KRR1 KYAT3 LACTB LACTB2 LAMTOR1 LAMTOR2 LARS2 LAS1L LBR LCMT1 LCMT2 LCP2 LDHA LDLR LEKR1 LGALS7 LGMN LIMA1 LIN37 LIX1 LIX1L LLGL1 LMAN2 LMBR1L LMBRD1
LMF2 LMNB1 LMO2 LNPEP LRCH4 LRRC1 LRRC20 LRRC39 LRRC45 LRRC46 LRRC49 LRRC59 LRRC8A LRRC8E LRRN4 LRTOMT LRWD1 LSM4 LSM5 LSM6 LTC4S LTN1 LUC7L LUC7L2 LY6G6F
LY96 LYL1 LYSMD1 LZTFL1 LZTR1 M6PR MAD2L1 MADD MAGEB3 MAGT1 MALSU1 MAML1 MAML3 MAN1B1 MAN2B2 MANBAL MANF MAP2K2 MAP2K4 MAP2K6 MAP2K7 MAP3K10 MAP3K11 MAP3K2 MAPDA
MAPK9 MAPKAPK3 MARS1 MAVS MAX MBD4 MBNL1 MBTD1 MBTPS2 MCCC2 MCM3AP MCM6 MCM7 MCPH1 MCRS1 MCTS1 MDC1 MDH2 MDP1 MEA1 MED1 MED11 MED18 MED22 MED24
MED26 MED29 MED4 MED6 MEF2A MEIS1 MEIS2 MESD METAP1D METAP2 METRN METTL14 METTL17 METTL18 METTL3 MEX3B MFF MFN1 MFSD2B MGST3 MICOS10 MIEF2 MILR1 MIR132 MIR451A
MIR9-2 MIS12 MITD1 MITF MKS1 MLH1 MLIP MLST8 MLX MMAA MMAB MMACHC MMADHC MMP14 MMP27 MMS22L MNS1 MOB4 MOGAT2 MON1A MON1B MORF4L1 MORN1 MOSPD3 MOV10
MPC2 MPDU1 MPHOSPH6 MPI MPLKIP MPP2 MPPE1 MRE11 MRGBP MRI1 MRM3 MRPL1 MRPL10 MRPL11 MRPL12 MRPL14 MRPL16 MRPL17 MRPL18 MRPL2 MRPL20 MRPL21 MRPL22 MRPL28 MRPL30
MRPL32 MRPL34 MRPL35 MRPL36 MRPL38 MRPL39 MRPL4 MRPL43 MRPL44 MRPL47 MRPL52 MRPL55 MRPL58 MRPL9 MRPS12 MRPS14 MRPS15 MRPS16 MRPS17 MRPS18C MRPS22 MRPS23 MRPS30 MRPS31 MRPS33
MRTFA MS4A2 MSANTD1 MT1A MTBP MTERF3 MTF2 MTFP1 MTG1 MTHFR MTHFSD MTMR6 MTMR9 MTO1 MTPAP MTR MTREX MTRF1 MTRR MTTP MUS81 MUTYH MVB12A MVD MVK
MYB MYBBP1A MYBL2 MYCBP2 MYCT1 MYG1 MYH9 MYL4 MYL7 MYLIP MYNN MYO19 MYO1H MYPOP MYSM1 N4BP1 N4BP2L2 NAA10 NAA25 NAA35 NAA38 NADK NADSYN1 NAGS NAIF1
NANOS1 NANP NAP1L1 NAP1L4 NAPG NARS1 NASP NBAS NBR1 NCAPH2 NCDN NCKAP1L NCOA4 NCSTN NDC80 NDFIP2 NDOR1 NDST2 NDUFA1 NDUFA12 NDUFA2 NDUFA6 NDUFA7 NDUFA9 NDUFAF1
NDUFAF3 NDUFB11 NDUFB3 NDUFB5 NDUFB7 NDUFC1 NDUFS2 NDUFS3 NDUFS5 NDUFS8 NECAP2 NEDD1 NEK3 NEK4 NEK8 NELFA NEMF NEMP2 NENF NEPNP NEU1 NEU3 NEURL2 NEURL3 NEURL4
NF2 NFAM1 NFE2L2 NFKB2 NFKBIB NFKBIL1 NFX1 NFYB NGDN NHP2 NICN1 NIPBL NIT1 NKAP NKX2-6 NLRP6 NLRX1 NMD3 NME1 NME4 NME6 NME7 NMI NMNAT3 NMRAL1
NMT1 NOA1 NOB1 NOC3L NOCT NOL11 NOL12 NOL6 NONO NOP14 NOP16 NOP53 NOP9 NOSIP NOX1 NPAT NPC2 NPM1 NPRL2 NQO1 NR1I3 NR2C1 NR5A2 NRROS NSDHL
NSMCE1 NSMCE4A NSMF NSRP1 NSUN4 NSUN5 NT5C3A NUB1 NUBP1 NUCB1 NUDCD2 NUDT13 NUDT17 NUDT18 NUDT2 NUDT21 NUDT22 NUDT5 NUDT9 NUF2 NUFIP1 NUFIP2 NUMB NUP155 NUP205
NUP35 NUP54 NUP58 NUPR1 NUS1 NXPE2 NXT1 NXT2 OARD1 OAS3 OBI1 ODAD4 OGFOD1 OGT OLR1 OPRL1 OPTC ORC5 ORMDL3 OSBPL3 OSCP1 OSGEP OSTC OSTM1 OTUD6B
OXA1L OXCT1 OXNAD1 OXSR1 P2RX1 P2RX4 P2RY1 P2RY14 PACC1 PADI4 PAF1 PAFAH1B1 PAFAH1B3 PAFAH2 PAICS PAK2 PAK4 PALB2 PALD1 PALS1 PANX3 PAPSS2 PAQR7 PARL PARN
PARP1 PARP2 PATZ1 PAX9 PBX4 PBXIP1 PCBP1 PCGF1 PCID2 PCK2 PCMT1 PCNX3 PCSK9 PCYOX1 PCYOX1L PCYT1B PDCD2L PDCD7 PDCL PDE12 PDE2A PDE6A PDHB PDIA2 PDLIM7
PDP2 PDSS1 PDXDC1 PDZD8 PEBP1 PEDS1 PEF1 PES1 PET100 PET117 PEX1 PEX12 PEX19 PEX2 PEX3 PF4 PFDN1 PFDN2 PFDN5 PFDN6 PFKM PGA5 PGD PGF PGLYRP2
PGM2L1 PGM3 PGPEP1 PHB2 PHF13 PHF20L1 PHF21A PHF23 PHF5A PHF7 PHF8 PHGDH PHOSPHO2 PHPT1 PHTF2 PHYKPL PI4K2A PI4KA PI4KB PIF1 PIGA PIGC PIGF PIGH PIGL
PIGM PIGN PIK3C3 PIK3CG PIK3R3 PILRA PIN4 PINK1 PIP4P2 PISD PITRM1 PKD1L3 PKIG PKLR PKM PLA2G15 PLA2G1B PLAT PLEK PLEKHA4 PLEKHJ1 PLEKHM1 PLEKHM3 PLIN2 PLK1
PLK3 PLP2 PLRG1 PLVAP PLXNB3 PMAIP1 PMF1 PML PMS2 PMVK PNISR PNMA1 PNP PNPLA6 PNPLA7 PNPLA8 PNPO POC1A POC5 POGZ POLA1 POLD1 POLDIP2 POLE3 POLG
POLH POLN POLQ POLR1B POLR1F POLR2B POLR2E POLR2F POLR2G POLR3A POLR3B POLR3C POLR3F POLR3G POLR3GL POLR3H POLR3K POMP POP1 POP4 POP7 POU2F1 PPAN PPAT PPCDC
PPDPF PPFIA1 PPIB PPIF PPIG PPIL1 PPIL3 PPIL4 PPIP5K2 PPM1B PPM1K PPME1 PPOX PPP1CB PPP1R11 PPP1R15A PPP1R2 PPP1R35 PPP1R37 PPP1R7 PPP1R8 PPP2R1A PPP3CB PPP3R1 PPP4R3B
PPP6C PPRC1 PRAF2 PRCP PRDM4 PRDX3 PREB PRELID2 PREPL PRG2 PRG3 PRKAB2 PRKAR1A PRKCE PRKCSH PRKDC PRMT5 PRMT7 PROSER1 PRPF18 PRPF31 PRPF38B PRPF6 PRPS1 PRPSAP2
PRR13 PRR14L PRRC1 PRRC2C PRSS41 PSAT1 PSENEN PSMA2 PSMA5 PSMB2 PSMB4 PSMB5 PSMB6 PSMC4 PSMC5 PSMC6 PSMD1 PSMD10 PSMD11 PSMD12 PSMD14 PSMD3 PSMD5 PSMD8 PSMD9
PSME3IP1 PSMF1 PSMG1 PSMG2 PSMG3 PSMG4 PSTK PTDSS2 PTGDR2 PTGES3 PTGR2 PTPN11 PTPN3 PTPRC PTRH2 PTRHD1 PTS PXK PXMP4 PXYLP1 PYGO2 QARS QTGAL QTRT2 RAB11A
RAB18 RAB19 RAB29 RAB2A RAB2B RAB3GAP2 RAB5B RAB5C RAB8B RABAC1 RABGGTA RABL6 RACGAP1 RAD1 RAD18 RAD50 RAD51 RAD51C RAD52 RAD54B RAD54L RAD54L2 RAG1 RANBP1 RANBP10
RASAL1 RASAL2 RASGRP4 RASSF2 RAVER1 RB1CC1 RBM10 RBM15 RBM17 RBM25 RBM26 RBM27 RBM3 RBM38 RBM39 RBM41 RBM42 RBM45 RBMS2 RBMX2 RBX1 RC3H1 RCAN1 RCC1L RCN2
RCN3 RDH12 RDH14 RDH5 RECQL5 RER1 RETREG3 REXO2 REXO4 RFC3 RFT1 RFX5 RGS1 RGS13 RGS18 RHBDD2 RHBDD3 RHD RHEBL1 RHOA RHOBTB2 RHOF RHOT1 RHPN1 RIBC1
RIDA RIF1 RINT1 RIOK2 RIPK1 RLIM RMND5A RMRP RNASEK RNF115 RNF123 RNF141 RNF187 RNF31 RNF6 RNF8 RNFT1 RNPC3 RO60 RPA2 RPGRIP1L RPIA RPL10 RPL10A RPL13
RPL13A RPL18A RPL19 RPL21 RPL23A RPL24 RPL26 RPL27 RPL3 RPL30 RPL31 RPL35A RPL36A RPL37 RPL4 RPL41 RPL5 RPL6 RPL7 RPL7A RPL8 RPLP0 RPN2 RPP14 RPP30
RPPH1 RPS11 RPS12 RPS14 RPS15 RPS18 RPS19BP1 RPS26 RPS27 RPS28 RPS29 RPS3 RPS5 RPS6KB1 RPS6KC1 RPS7 RPS9 RPTOR RPUSD1 RRAD RRM1 RRP12 RRP15 RSPRY1 RSRC2
RTCA RUMY1 RUNX1 RWDD2A RWDD3 S100A14 S100A4 SAMSN1 SAP30BP SAPCD1 SAPCD2 SARS1 SARS2 SART3 SASS6 SAXO2 SBDS SCAF1 SCAF11 SCAI SCAMP2 SCAMP4 SCAND1 SCARNA13 SCARNA2
SCFD1 SCFD2 SCLY SCNM1 SCO1 SCO2 SCRIB SCRN2 SCYL1 SDAD1 SDE2 SDHAF1 SDHAF3 SEBOX SEC13 SEC16A SEC22A SEC22B SEC23A SEC24C SEC61A1 SEC61A2 SEC61B SEC61G SEC62
SEL1L SELENOM SELENOS SELPLG SENP1 SENP5 SENP8 SEPHS2 SEPSECS SEPTIN11 SEPTIN2 SERBP1 SERINC1 SERINC5 SERPINB7 SERTAD2 SETD4 SETDB1 SETDB2 SF3A2 SF3A3 SF3B2 SFPQ SFRP5 SFXN3
SFXN4 SGF29 SGO1 SGPP1 SGTA SH3BGRL SH3BP5L SH3GL1 SH3TC2 SHARPIN SHC1 SHCBP1 SHOC2 SHOX2 SHPK SIAE SIGLEC5 SIGMAR1 SIL1 SIRAL2 SIRT2 SKA2 SKIC3 SKIC8 SLBP
SLC10A3 SLC11A2 SLC12A6 SLC16A13 SLC17A4 SLC17A5 SLC18A2 SLC1A4 SLC25A14 SLC25A16 SLC25A19 SLC25A21 SLC25A28 SLC25A32 SLC25A38 SLC25A44 SLC25A53 SLC26A1 SLC26A10P SLC26A2 SLC2A3 SLC2A6 SLC30A10 SLC30A5 SLC33A1
SLC33A2 SLC35A4 SLC35E2A SLC38A5 SLC38A6 SLC39A6 SLC43A1 SLC46A1 SLC46A3 SLC48A1 SLC4A1AP SLC51A SLC52A3 SLC5A6 SLC61A1 SLC67A1 SLC68A1 SLC6A3 SLC71A2 SLC7A1 SLC7A11 SLC7A4 SLC7A6OS SLC7A7 SLC9A4
SLC9A8 SLTM SLU7 SMARCA2 SMARCA4 SMARCAD1 SMARCAL1 SMARCD1 SMARCD2 SMARCD3 SMC1A SMCR8 SMG1 SMG8 SMIM11 SMIM7 SMIM8 SMNDC1 SMOX SMPD1 SMYD3 SNAP29 SNAPIN SNHG10 SNHG12
SNHG6 SNORA16A SNORA17B SNORD17 SNORD19 SNORD42B SNORD49B SNORD4A SNORD69 SNRNP200 SNRNP25 SNRNP27 SNRNP35 SNRPA1 SNRPC SNRPE SNU13 SNUPN SNW1 SNX1 SNX11 SNX12 SNX17 SNX20 SNX22
SNX3 SNX32 SOAT1 SOAT2 SORBS3 SOX6 SP110 SP2 SPA17 SPAG1 SPAG8 SPART SPATA17 SPATC1 SPDL1 SPDYA SPECC1 SPECC1L SPI1 SPINK4 SPNS1 SPNS3 SPPL2A SPRY1 SPRYD3
SPRYD4 SPTA1 SPTY2D1 SRF SRGAP2 SRP19 SRPRA SRPRB SRRT SRSF1 SRSF7 SSBP1 SSR1 SSU72 ST3GAL2 ST3GAL5 ST6GALNAC1 ST7 ST8SIA4 STAG1 STAT1 STAT3 STC1 STEAP3 STIMATE
STK25 STOML1 STRADB STRAP STX18 STX4 STXBP2 STXBP4 STYXL1 SUDS3 SUFU SUMF2 SUPT7L SURF6 SUSD1 SUZ12 SWT1 SYMPK SYNGR4 SYNJ2BP SYP SYVN1 SZRD1 SZT2 TAB3
TACC3 TACO1 TAF1 TAF13 TAF1D TAF2 TAF4B TAF6 TAFAZZIN TANGO2 TAPBPL TARS2 TARS3 TASP1 TBC1D12 TBC1D23 TBC1D31 TBC1D7 TBCCD1 TBCD TBL3 TBP TCAIM TCEA1 TCEAL8
TCEAL9 TCEANC TCF4 TCN2 TCOF1 TCTA TCTN3 TDRD9 TECPR1 TECR TEF TEFM TENT2 TERF1 TERF2 TESPA1 TEX30 TFAM TFB2M TFCP2 TFDP2 TFPT TGDS THAP6 THEM6
THEMIS2 THG1L THNSL1 THOC2 THOC5 THOC6 THTPA THUMPD1 TICAM1 TIGD3 TIGIT TIMM10 TIMM10B TIMM13 TIMM17A TIMM22 TINF2 TIPRL TLCD5 TLE3 TLE4 TLR9 TM4SF5 TMBIM4 TMBIM6
TMC6 TMC8 TMED1 TMED4 TMEM100 TMEM101 TMEM11 TMEM115 TMEM126B TMEM127 TMEM143 TMEM150B TMEM167A TMEM170A TMEM177 TMEM184B TMEM191C TMEM192 TMEM203 TMEM205 TMEM218 TMEM222 TMEM232 TMEM234 TMEM240
TMEM242 TMEM256 TMEM278 TMEM33 TMEM41B TMEM50A TMEM60 TMEM62 TMEM63C TMEM71 TMEM86B TMEM9 TMPO TMUB1 TMUB2 TMX2 TMX3 TMX4 TNFAIP1 TNFAIP3 TNFRSF14 TNFRSF1A TNIK TNIP3 TNNI3
TNNT2 TNPO2 TOB1 TOB2 TOE1 TOGARAM1 TOMM40L TOP2A TOP3A TOP3B TOR1B TOX4 TPD52L2 TPMT TPP1 TPR TPRA1 TPRN TPX2 TRA2A TRA2B TRAF3IP2 TRAF4 TRAIP TRAK2
TRAPPC1 TRAPPC6A TRAPPC9 TREX1 TRIM10 TRIM11 TRIM24 TRIM27 TRIM35 TRIM39 TRIM56 TRIM58 TRIP11 TRIP12 TRMT10A TRMT10B TRMT10C TRMT11 TRMT1L TRMT2A TRMT2B TRMT5 TRNT1 TRPC2 TRPT1
TRUB1 TRUB2 TSACC TSC1 TSLIG1 TSPAN13 TSPAN31 TSPAN32 TSPAN8 TSPO2 TSPYL2 TSR2 TSSC4 TTBK2 TTC32 TTC33 TTC4 TTC9C TTF1 TTLL1 TTLL13 TTLL5 TTLL6 TTLL9 TUBA1A
TUBA1C TUBB4B TUBD1 TUBG1 TUBGCP5 TUT1 TWF1 TWNK TXLNG TXNDC12 TXNDC5 TXNDC9 TXNL4A TXNL4B TYK2 TYW1 TYW2 TYW3 U2SURP UAP1 UBA1 UBA52 UBALD1 UBALD2 UBASH3A
UBB UBE2A UBE2D1 UBE2E1 UBE2F UBE2L6 UBE2V2 UBE2Z UBE3A UBE4A UBL3 UBP1 UBR1 UBR2 UBXN1 UBXN11 UBXN2B UCHL5 UCK2 ULK2 UMPS UPF3B UPP1 UPRT UQCR10
UQCRC1 UQCRQ UROS USHBP1 USP11 USP12 USP18 USP2 USP27X USP3 USP36 USP49 USP5 UTP14A UTP18 UTP25 UTP3 UTP6 UTY UVRAG UXT VAC14 VAMP1 VAMP2 VARS1
VASH2 VAT1 VBP1 VCF1 VCP VCPIP1 VEGFD VIPAS39 VKORC1 VMA12 VMA22 VMP1 VPS11 VPS16 VPS18 VPS25 VPS28 VPS33A VPS33B VPS4A VPS51 VPS52 VPS72 VRK1 VRK2
VRK3 VSIG10 VSTM5 VTA1 VTI1A WARS1 WAS WASF1 WBP1 WDPCP WDR18 WDR25 WDR3 WDR35 WDR36 WDR37 WDR46 WDR47 WDR5B WDR7 WDR73 WDR74 WDR75 WDR76 WDR77
WDSUB1 WDTC1 WHR1 WNK1 WSB1 WWOX XAB2 XK XKR9 XPA XPNPEP3 XPO1 XRCC1 XRCC2 XRCC4 XRCC5 XRCC6 XTBD1 XYLB YARS1 YBEY YBX1 YEATS4 YIF1A YIF1B
YIPF2 YIPF4 YIPF5 YJU2 YJU2B YLPM1 YPEL2 YPEL3 YWHAH ZBTB21 ZBTB24 ZBTB3 ZBTB45 ZBTB7A ZC3H14 ZC3H6 ZC3HAV1 ZC3HC1 ZCCHC2 ZCCHC24 ZDHHC4 ZDHHC6 ZDHHC7 ZDHHC9 ZEB2
ZFAT ZFP14 ZFP3 ZFP36 ZFPL1 ZFR ZFYVE26 ZHX1 ZKSCAN1 ZKSCAN5 ZMAT1 ZMAT5 ZMIZ1 ZMPSTE24 ZMYM3 ZMYND8 ZNF638 ZNHIT2 ZNHIT3 ZNRD2 ZPBP2 ZRANB3 ZSCAN12 ZSWIM3 ZUP1
ZWINT ZZEF1
